microRNA set: positive regulation of osteoblast differentiation (GO:0045669)
Species: Rattus norvegicus
Database: miEAA, GO Annotations indirect mature

microRNAs (22):
rno-miR-1-3p, rno-miR-130a-3p, rno-miR-150-5p, rno-miR-17-5p, rno-miR-182, rno-miR-200a-3p, rno-miR-203a-3p, rno-miR-206-3p, rno-miR-290, rno-miR-29a-3p, rno-miR-29b-3p, rno-miR-30a-5p, rno-miR-30b-5p, rno-miR-30c-5p, rno-miR-30e-5p, rno-miR-320-3p, rno-miR-382-5p, rno-miR-494-3p, rno-miR-499-5p, rno-miR-503-5p, rno-miR-652-3p, rno-miR-99a-5p
